# glutamatergic neuron differentiation

Organism: Danio rerio
Source: Gene Ontology annotations
Aspect: biological process
Evidence codes: IMP mutant phenotype

The process in which a relatively unspecialized cell acquires the specialized features of a glutamatergic neuron.

Genes annotated directly (1):
- lmx1bb (LIM homeobox transcription factor 1, beta b): acts upstream of or within, IMP PMID:27553035

Further genes annotated to more specific terms (4):
atoh1c atxn7 cfdp1 hgfa

Identifier: GO:1905962
Parent terms: is a neuron differentiation
Child terms with annotated genes: cerebellar granule cell differentiation (4)
